microRNA set: GO0001774 microglial cell activation
Species: Homo sapiens
Database: miEAA, miRWalk GO mature

microRNAs (12):
- hsa-miR-153-3p
- hsa-miR-342-3p
- hsa-miR-7-5p
- hsa-miR-15a-5p
- hsa-miR-26b-5p
- hsa-miR-16-5p
- hsa-miR-30a-5p
- hsa-miR-155-5p
- hsa-miR-93-5p
- hsa-miR-101-3p
- hsa-miR-149-5p
- hsa-miR-29c-3p
